Relations of Homo sapiens TGS1 in MSigDB transcription factor motif sets, through Pathway Commons

TGS1 has its expression controlled by ELK1; GTF3A.